Blinking
Homo sapiens, Enrichr library PhenGenI Association 2021

Set type: genes mapped to variants associated with a trait
Resource: https://www.ncbi.nlm.nih.gov/gap/phegeni

Genes (10):
ASS1P10 CACNA1C DIRC3 EIF4BP8 LINC00290 LINC00882 MTND2P14 PARP14 PRELID2 RNA5SP173
